Organism: Rattus norvegicus
Source: Gene Ontology annotations
Aspect: molecular function
Evidence codes: IBA biological aspect of ancestor; IEA electronic annotation; ISO sequence orthology

Genes annotated directly (1):
- Itpa (inosine triphosphatase): enables, IEA; IBA; ISO

GO term: ITP diphosphatase activity
Catalysis of the reaction: ITP + H2O = IMP + H+ + diphosphate.
Identifier: GO:0036220
Synonyms: inosine-5'-triphosphate pyrophosphohydrolase activity; ITP pyrophosphatase activity
Parent terms: is a nucleoside triphosphate diphosphatase activity
